Organism: Mus musculus
Source: Mouse Genome Informatics, Mammalian Phenotype annotations of single-gene genotypes

Genes whose perturbation gives this phenotype (1):
- Psph (phosphoserine phosphatase): Psph<tm1a(EUCOMM)Hmgu>/Psph<tm1a(EUCOMM)Hmgu>

Phenotype: anastomosis between middle cerebral arteries
any anomalous cross-connection between the middle cerebral arteries
Identifier: MP:0014009
Parent terms: is a abnormal middle cerebral artery morphology
